Set: echs1
Species: Homo sapiens
Database: Harmonizome dataset GeneRIF Biological Term Annotations
Description: enoyl CoA hydratase, short chain, 1, mitochondrial. The protein encoded by this gene functions in the second step of the mitochondrial fatty acid beta-oxidation pathway. It catalyzes the hydration of 2-trans-enoyl-coenzyme A (CoA) intermediates to L-3-hydroxyacyl-CoAs. The gene product is a member of the hydratase/isomerase superfamily. It localizes to the mitochondrial matrix. Transcript variants utilizing alternative transcription initiation sites have been described in the literature. [provided by RefSeq, Jul 2008] (NCBI Entrez Gene Database, 1892)
Set type: biological term
Association: gene-biological term associations from literature-supported statements describing functions of genes
Measurement: association by literature curation

Genes (2):
STAT3 ECHS1
